epithelial structure maintenance
Macaca mulatta, Gene Ontology annotations

A tissue homeostatic process required for the maintenance of epithelial structure.

Identifier: GO:0010669
Parent terms: is a tissue homeostasis
Child terms with annotated genes: maintenance of gastrointestinal epithelium (18)
Aspect: biological process
Evidence codes: IBA biological aspect of ancestor; IEA electronic annotation; ISS sequence or structural similarity

Genes annotated directly (1):
- CXADR (CXADR Ig-like cell adhesion molecule): involved in, IEA; ISS

Genes annotated directly: involved in, IBA (5):
FRAS1, FREM1, FREM2, FREM3, PRRC1

Genes annotated directly: involved in, IEA (5):
- LACRT (lacritin)
- PIWIL4 (piwi like RNA-mediated gene silencing 4)
- PKP3 (plakophilin 3)
- LSR (lipolysis stimulated lipoprotein receptor)
- ILDR1 (immunoglobulin like domain containing receptor 1)

Further genes annotated to more specific terms (18):
HSPB1, SOX9, TFF3, NOD2, VSIG1, RBP4, TLR9, MUC13, MUC4, IL10RA, TFF2, STRAP, INAVA, TFF1, TLR4, CRACD, HTR4, IL17A
